Organism: Rattus norvegicus
Source: MSigDB C2, Enrichment Map gene sets
Note: members projected from human orthologs

Genes (69):
Akt1, Ar, Atf2, Atf3, Cbfb, Cdk2, Cdk4, Cdkn1a, Cdkn2b, Cebpb, Cited1, Col1a2, Creb1, Crebbp, Ctbp1, Dcp1a, Dlx1, E2f5, Esr1, Fos, Foxg1, Foxh1, Foxo1, Foxo3, Foxo4,
Gata3, Gsc, Hdac1, Hdac2, Hnf4a, Hspa8, Ifnb1, Il10, Il5, Irf7, Jun, Kat2a, Lamc1, Max, Med15, Mef2c, Myc, Myod1, Ncoa1, Ncoa2, Nkx2-5, Nr3c1, Pias3, Pias4, Rbbp7,
Rbl1, Runx1, Runx2, Runx3, Sap18, Serpine1, Skil, Smad2, Smad3, Smad4, Smad7, Snip1, Sp1, Sp3, Tcf3, Tfe3, Tgif1, Vdr, Zbtb17

Pathway: PID_SMAD2_3NUCLEAR_PATHWAY
